positive regulation of peptidyl-serine phosphorylation of STAT protein
Homo sapiens, Gene Ontology annotations

Any process that activates or increases the frequency, rate or extent of the phosphorylation of a serine residue of a STAT (Signal Transducer and Activator of Transcription) protein.

Identifier: GO:0033141
Parent terms: is a positive regulation of peptidyl-serine phosphorylation; is a regulation of peptidyl-serine phosphorylation of STAT protein
Regulates: positively regulates serine phosphorylation of STAT protein
Aspect: biological process
Evidence codes: IDA direct assay; IMP mutant phenotype

Genes annotated directly (2):
- ERCC6 (ERCC excision repair 6, chromatin remodeling factor): involved in, IMP (has input STAT1) PMID:22483866
- IFNG (interferon gamma): acts upstream of or within, IDA PMID:16280321
